# mitotic spindle organization

Organism: Saccharomyces cerevisiae S288C
Source: Gene Ontology annotations
Aspect: biological process
Evidence codes: IBA biological aspect of ancestor; IEA electronic annotation; IGI genetic interaction; IMP mutant phenotype

A process that is carried out at the cellular level which results in the assembly, arrangement of constituent parts, or disassembly of the microtubule spindle during a mitotic cell cycle.

Genes annotated directly (14):
- ASE1 (Ase1p): involved in, IMP PMID:9036857
- CLB1 (B-type cyclin CLB1): involved in, IMP PMID:1427070
- CNM67 (Cnm67p): involved in, IMP PMID:10749924; IMP PMID:9571234
- FIN1 (Fin1p): involved in, IMP PMID:17173039; IMP PMID:17804403
- KIP3 (tubulin-dependent ATPase KIP3): involved in, IMP PMID:10525539
- MIF2 (Mif2p): involved in, IMP PMID:8408221
- RRD1 (peptidylprolyl isomerase RRD1): involved in, IMP PMID:11262194; IBA
- RRD2 (peptidylprolyl isomerase RRD2): involved in, IMP PMID:11262194; IBA
- SLK19 (Slk19p): involved in, IMP PMID:10427094; IMP PMID:11533655
- SPC98 (Spc98p): involved in, IMP PMID:9153752
- STU2 (Stu2p): involved in, IGI with DAM1 PMID:11756468; IBA
- TUB2 (beta-tubulin): involved in, IEA
- TUB4 (gamma-tubulin): involved in, IMP PMID:9153752; IBA
- YBP2 (Ybp2p): involved in, IGI with MAD1 PMID:18286174; IGI with BUB1 PMID:18286174; IGI with MAD3 PMID:18286174; IGI with BUB3 PMID:18286174

Genes annotated directly: involved in, IBA (5):
IPL1, NUF2, CDC5, DYN1, BIR1

Further genes annotated to more specific terms (16):
BIK1 CBF2 CDC28 CDC48 CIK1 CIN8 KAR3 KIP1 NPL4 NUD1 SHE1 SPC110 STU1 TVP38 UBC9 YHS7

Identifier: GO:0007052
Synonyms: mitotic spindle organisation; spindle organization and biogenesis during mitosis
Parent terms: is a spindle organization; is a microtubule cytoskeleton organization involved in mitosis
Child terms with annotated genes: mitotic spindle elongation (15); mitotic spindle disassembly (4); mitotic spindle formation (spindle phase one) (4); mitotic spindle elongation (spindle phase three) (1); mitotic spindle assembly (10)
